SHORT syndrome
Homo sapiens, Enrichr library Rare Diseases AutoRIF ARCHS4 Predictions

Set type: genes associated with a disease
Resource: https://amp.pharm.mssm.edu/geneshot/

Genes (200):
SBNO2, ZDHHC5, ATRN, TBC1D9B, HDLBP, METRNL, RXRA, ICAM1, GRN, TGOLN2, TFE3, IRAK2, NFKB2, CTSD, UBE2Z, LILRB4, TLN1, DNM2, PTPN1, CTSZ, CHMP4B, PNPLA6, TRIP10, TYMP, CYFIP1,
CAPNS1, ARHGEF2, CHST15, SLC4A2, CD163, VASP, RNF19B, OSCAR, AP5B1, WDR1, CIC, TOM1, ANO6, SDF4, EMILIN2, PPARD, EHBP1L1, TICAM1, MAPKAPK2, SQOR, SEPTIN9, SLC2A6, PRKCD, ABR, IL13RA1,
GAA, NOP9, SPSB1, CLCN7, NINJ1, TNIP1, MAN2B1, PCNX3, FLII, ABTB2, ABCD1, WDR81, PSAP, SCAF1, STAB1, MYO1C, RELB, NIBAN2, PIK3R5, IGF2R, ZNF710, SQSTM1, ACSL1, PXDC1, HTT,
ACTN4, UNC93B1, PLXND1, RAPGEF1, MGAT1, MMP19, EHD4, SLC36A1, RAB7B, LRP10, RRBP1, PLD3, SLC43A2, SLC12A4, ARHGAP31, IFNGR2, TMEM127, PLEKHO2, PDGFB, SPHK1, CDC42BPB, PPP1R12C, ANXA11, ELF4, HELZ2,
CLPTM1, TMEM63B, NCOR2, SLC15A3, MGAT4B, PLXNB2, TMBIM1, RAB35, ISY1-RAB43, RAB5C, PLEKHM2, TSPAN4, MINK1, MYO9B, GRINA, FOSL2, UPF1, PDXK, FCGRT, BCL3, NECTIN2, ELL, IL1RN, H6PD, RNASE1,
IER3, CHPF2, CD68, APLP2, ACP2, TMEM51, PILRA, CTSA, PLAUR, ZSWIM8, TNFRSF1B, TRIM25, INF2, TPD52L2, AGPAT3, FLVCR2, TPCN1, CTSB, ATXN7L3, MOGS, AMPD3, NDST1, SOCS3, TAOK2, STK40,
GAK, ARHGEF10L, DNAJC5, TBC1D2B, CCR5, PRKACA, SLC16A3, C1QA, LAMP1, FAM20C, PHRF1, FURIN, SIGLEC1, LILRB2, LASP1, P4HB, USF2, CEBPB, NUCB1, OGFR, NFE2L1, AKT1, TNFAIP2, MOB3C, ARAP1,
KHNYN, PACSIN2, GNAI2, SUPT6H, GNS, AP5Z1, LRP1, MYH9, B4GALT5, MVP, ZC3H12A, MSC, TTYH3, SNX33, ARHGEF11, ZNF865, GPR84, RIPK1, GRAMD1A, TNS3, SIRPA, C1QC, EHD1, ABCC1, PFKFB3
